negative regulation of protein metabolic process
Macaca mulatta, Gene Ontology annotations

Any process that stops, prevents, or reduces the frequency, rate or extent of chemical reactions and pathways involving a protein.

Identifier: GO:0051248
Synonyms: down regulation of cellular protein metabolic process; down regulation of protein metabolic process; down-regulation of cellular protein metabolic process; down-regulation of protein metabolic process; downregulation of cellular protein metabolic process; downregulation of protein metabolic process
Parent terms: is a negative regulation of macromolecule metabolic process; is a regulation of protein metabolic process
Regulates: negatively regulates protein metabolic process
Child terms with annotated genes: negative regulation of translation (103); negative regulation of protein modification process (67); negative regulation of granulocyte macrophage colony-stimulating factor production (1); negative regulation of hepatocyte growth factor production (1); negative regulation of protein catabolic process (99); negative regulation of proteolysis (35); negative regulation of hemoglobin biosynthetic process (1); negative regulation of lipoprotein metabolic process (3); negative regulation of amyloid precursor protein catabolic process (16); negative regulation of glycoprotein metabolic process (12); negative regulation of protein maturation (10); negative regulation of amyloid fibril formation (10)
Aspect: biological process
Further genes annotated only to more specific terms: 315
Evidence codes: IEA electronic annotation

Genes annotated directly: involved in, IEA (5):
- APOE (apolipoprotein E)
- EDN1 (endothelin 1)
- EDNRB (endothelin receptor type B)
- FMR1 (Fragile X messenger ribonucleoprotein 1)
- LDLR (low density lipoprotein receptor)
